Gene list: type 1 diabetes mellitus
Species: Homo sapiens
Database: Harmonizome dataset DISEASES Curated Gene-Disease Association Evidence Scores
Description: A diabetes mellitus that results from the body's failure to produce insulin and has_material_basis_in autoimmune destruction of insulin-producing beta cells of the pancreas. (Human Disease Ontology, DOID_9744)
Set type: disease
Association: gene-disease associations by integrating evidence from manual literature curation
Measurement: association by literature curation

Genes (14):
SUMO4, PTPN22, CTLA4, HLA-DQA1, IL6, CCR5, ITPR3, IL2RA, HLA-DQB1, HLA-DRB1, INS, FOXP3, HNF1A, OAS1
